mitotic DNA replication checkpoint signaling (GO:0033314)
Homo sapiens, miEAA, GO Annotations indirect mature

microRNAs (183):
hsa-miR-373-5p, hsa-miR-215-5p, hsa-miR-122-5p, hsa-miR-6512-3p, hsa-miR-8063, hsa-miR-548ap-3p, hsa-miR-4478, hsa-miR-4649-5p, hsa-miR-6780a-5p, hsa-miR-371b-5p, hsa-miR-6728-5p, hsa-miR-15b-5p, hsa-miR-6769a-5p, hsa-miR-4695-3p, hsa-miR-6805-3p, hsa-miR-10a-5p, hsa-miR-6769b-5p, hsa-miR-4728-5p, hsa-miR-1910-3p, hsa-miR-3652, hsa-miR-5699-3p, hsa-miR-6893-5p, hsa-miR-6785-5p, hsa-miR-451b, hsa-miR-1303,
hsa-miR-30b-3p, hsa-miR-3650, hsa-miR-4710, hsa-miR-545-3p, hsa-miR-615-3p, hsa-miR-4722-5p, hsa-miR-32-5p, hsa-miR-383-3p, hsa-miR-339-5p, hsa-miR-3612, hsa-miR-4649-3p, hsa-miR-4747-5p, hsa-miR-3194-3p, hsa-miR-548aa, hsa-miR-6895-3p, hsa-miR-4430, hsa-miR-766-3p, hsa-miR-483-5p, hsa-miR-3155b, hsa-miR-6504-5p, hsa-miR-27a-3p, hsa-miR-10b-5p, hsa-miR-130a-3p, hsa-miR-181b-5p, hsa-miR-195-5p,
hsa-miR-3689c, hsa-miR-571, hsa-miR-6832-5p, hsa-miR-23a-3p, hsa-miR-4537, hsa-miR-485-5p, hsa-miR-181c-5p, hsa-miR-6732-3p, hsa-miR-4760-3p, hsa-miR-1273h-5p, hsa-miR-661, hsa-miR-6838-5p, hsa-miR-6779-5p, hsa-miR-5089-5p, hsa-miR-7106-5p, hsa-miR-6787-3p, hsa-miR-497-5p, hsa-miR-3689d, hsa-miR-301a-3p, hsa-miR-4486, hsa-miR-3135b, hsa-miR-92a-3p, hsa-miR-548c-3p, hsa-miR-548ay-3p, hsa-miR-6818-3p,
hsa-miR-940, hsa-miR-6849-3p, hsa-miR-450a-1-3p, hsa-miR-3666, hsa-miR-5196-5p, hsa-miR-142-3p, hsa-miR-128-3p, hsa-miR-182-5p, hsa-miR-3689b-3p, hsa-miR-650, hsa-miR-490-3p, hsa-miR-6511a-5p, hsa-miR-30c-5p, hsa-miR-4756-3p, hsa-miR-7158-3p, hsa-miR-6808-5p, hsa-miR-548at-3p, hsa-miR-3064-5p, hsa-miR-6729-5p, hsa-miR-372-5p, hsa-miR-25-3p, hsa-miR-7703, hsa-miR-6501-3p, hsa-miR-616-5p, hsa-miR-23c,
hsa-miR-4704-3p, hsa-miR-7855-5p, hsa-miR-4262, hsa-miR-4259, hsa-miR-6883-5p, hsa-miR-4698, hsa-miR-4684-5p, hsa-miR-203b-3p, hsa-miR-3149, hsa-miR-4768-3p, hsa-miR-7160-5p, hsa-miR-26a-5p, hsa-miR-216a-3p, hsa-miR-454-3p, hsa-miR-4668-5p, hsa-miR-15a-5p, hsa-miR-26b-5p, hsa-miR-6821-5p, hsa-miR-593-3p, hsa-miR-23b-3p, hsa-miR-6513-5p, hsa-miR-3681-3p, hsa-miR-3613-3p, hsa-miR-4477a, hsa-miR-371a-5p,
hsa-miR-548t-3p, hsa-miR-130b-3p, hsa-miR-769-3p, hsa-miR-192-5p, hsa-miR-939-3p, hsa-miR-423-5p, hsa-miR-92b-3p, hsa-miR-4761-5p, hsa-miR-24-3p, hsa-miR-27b-3p, hsa-miR-665, hsa-miR-3192-5p, hsa-miR-7851-3p, hsa-miR-6748-5p, hsa-miR-450b-3p, hsa-miR-3155a, hsa-miR-411-5p, hsa-miR-548p, hsa-miR-181a-5p, hsa-miR-7977, hsa-miR-181d-5p, hsa-miR-4762-5p, hsa-miR-4421, hsa-miR-130a-5p, hsa-miR-106a-3p,
hsa-miR-4425, hsa-miR-5691, hsa-miR-675-5p, hsa-miR-4295, hsa-miR-501-5p, hsa-miR-4284, hsa-miR-3689a-3p, hsa-miR-6884-5p, hsa-miR-484, hsa-miR-320a-3p, hsa-miR-6792-5p, hsa-miR-149-3p, hsa-miR-29a-5p, hsa-miR-506-5p, hsa-miR-6799-5p, hsa-miR-424-5p, hsa-miR-301b-3p, hsa-miR-3667-5p, hsa-miR-148b-3p, hsa-miR-4725-5p, hsa-miR-6720-5p, hsa-miR-5186, hsa-miR-3929, hsa-miR-504-3p, hsa-miR-1827,
hsa-miR-16-5p, hsa-miR-361-3p, hsa-miR-193b-3p, hsa-miR-508-5p, hsa-miR-4503, hsa-miR-4696, hsa-miR-124-3p, hsa-miR-548as-3p
